# regulation of dendrite morphogenesis (GO:0048814)

Organism: Caenorhabditis elegans
Source: WormEnrichr library GO Biological Process AutoRIF Predicted zscore
Set type: genes predicted for the term from their co-expression with genes already linked to it

Genes (200):
attf-4, unc-3, rpm-1, lrch-1, faxc-1, tag-278, K09F5.6, rsf-1, plx-2, unc-51, F46H5.4, C29H12.6, daf-19, F33G12.6, rga-2, syg-1, che-2, F54C8.6, ikb-1, ZK287.1, mab-20, dyf-1, F10G8.8, let-526, lin-59,
ptp-3, Y97E10AR.1, K01A2.3, egl-44, W01C8.5, lad-2, Y73F8A.5, unc-6, Y64G10A.7, F28E10.1, ebax-1, col-76, mps-2, rrc-1, zoo-1, zfp-1, cdh-9, bam-2, vab-15, syd-1, dma-1, F14B8.5, B0198.3, frm-2, unc-115,
scd-1, lron-11, dys-1, dyf-7, syd-9, ifa-3, nsy-1, F25F8.1, W04A8.4, F13E9.11, ncx-3, daf-3, nsy-4, F54E4.3, dip-2, dex-1, W03G11.4, fmi-1, asd-2, set-19, clc-6, ddr-2, B0228.6, ceh-20, ptp-1,
nep-16, lin-17, sma-9, sup-12, max-1, C44H9.7, spc-1, fmil-1, ttx-1, sax-3, Y43F8C.3, alg-1, jac-1, ten-1, ttyh-1, toca-1, cpna-5, mapk-15, crb-1, cest-17, klc-2, ast-1, unc-14, eri-12, tsp-17,
rig-1, exc-5, dep-1, cam-1, F53B3.5, unc-44, bug-1, tbc-7, W06H8.6, F47G4.4, T28D6.4, F53B3.3, F26E4.7, lntl-1, F20C5.6, gogo-1, efn-2, shn-1, aex-3, C06B8.7, exc-7, unc-33, F07A5.4, ptr-25, stn-2,
egl-46, cwn-1, dgn-1, clec-78, zag-1, aat-3, unc-83, syd-2, gid-2, F11D5.1, ceh-31, cdh-3, agr-1, hst-3.2, ddr-1, lgl-1, atf-2, unc-70, F14B4.1, F42C5.9, cbp-1, C35E7.4, atgp-1, sup-37, Y67D8C.9,
apl-1, snf-1, cutl-28, ldb-1, grdn-1, lim-4, nhr-44, syg-2, myrf-2, ajm-1, mks-3, ephx-1, arrd-4, unc-86, nab-1, apa-2, magi-1, hlb-1, egl-30, chd-7, hbl-1, twf-2, F26F12.3, dlg-1, cutl-26,
C14A11.2, igcm-3, sdn-1, miz-1, nlr-1, F53C3.5, R03H10.2, jmjd-3.1, ncam-1, igcm-2, vab-3, madd-2, fln-2, chts-1, unc-53, unc-73, zfh-2, unc-5, mig-10, cfi-1, osg-1, Y39G10AR.11, ceh-6, slo-1, jnk-1
